Disease: Vitamin B12-unresponsive methylmalonic acidemia type mut0
Species: Homo sapiens
Database: Orphanet rare diseases and associated genes
Description: Vitamin B12-unresponsive methylmalonic acidemia type mut0 is an inborn error of metabolism characterized by recurrent ketoacidotic comas or transient vomiting, dehydration, hypotonia and intellectual deficit, which does not respond to administration of vitamin B12.
Identifier: ORPHA:289916
Parent terms: is a Vitamin B12-unresponsive methylmalonic acidemia

Associated genes (1):
- MMUT (methylmalonyl-CoA mutase): disease-causing germline mutation(s) (loss of function), PMID:20301409
